Organism: Homo sapiens
Source: MSigDB 2026.2.Hs, GO biological process

Members (8):
JAG2, KLRC1, LEF1, NCKAP1L, SCART1, SOX13, SOX4, TCF7

Gene list: GOBP_GAMMA_DELTA_T_CELL_DIFFERENTIATION
gamma-delta T cell differentiation
Exact source: GO:0042492
